# Retinitis pigmentosa

Organism: Homo sapiens
Source: Orphanet rare diseases and associated genes

Retinitis pigmentosa (RP) is an inherited retinal dystrophy leading to progressive loss of the photoreceptors and retinal pigment epithelium and resulting in blindness usually after several decades.

Associated genes (97):
- ABCA4 (ATP binding cassette subfamily A member 4): disease-causing germline mutation(s), PMID:20301590
- AGBL5 (AGBL carboxypeptidase 5): disease-causing germline mutation(s), PMID:26720455
- AHI1 (Abelson helper integration site 1): disease-causing germline mutation(s), PMID:28442540
- AHR (aryl hydrocarbon receptor): disease-causing germline mutation(s), PMID:29726989
- ARHGEF18 (Rho/Rac guanine nucleotide exchange factor 18): disease-causing germline mutation(s), PMID:28132693
- ARL2BP (ARF like GTPase 2 binding protein): disease-causing germline mutation(s), PMID:23849777
- ARL3 (ARF like GTPase 3): disease-causing germline mutation(s), PMID:26964041
- ARL6 (ARF like GTPase 6): disease-causing germline mutation(s), PMID:20301590
- BBS1 (Bardet-Biedl syndrome 1): disease-causing germline mutation(s), PMID:33910932
- BBS2 (Bardet-Biedl syndrome 2): disease-causing germline mutation(s), PMID:25541840
- BEST1 (bestrophin 1): disease-causing germline mutation(s), PMID:20301590
- CA4 (carbonic anhydrase 4): candidate gene tested, (not yet assessed) PMID:20301590
- CC2D2A (coiled-coil and C2 domain containing 2A): disease-causing germline mutation(s), PMID:30267408
- CDHR1 (cadherin related family member 1): disease-causing germline mutation(s), PMID:20087419
- CERKL (CERK like autophagy regulator): disease-causing germline mutation(s), PMID:20301590
- CFAP20 (cilia and flagella associated protein 20): disease-causing germline mutation(s), PMID:36329026
- CFAP418 (cilia and flagella associated protein 418): disease-causing germline mutation(s), PMID:22177090 PMID:20301590
- CLRN1 (clarin 1): disease-causing germline mutation(s), PMID:20301590
- CNGA1 (cyclic nucleotide gated channel subunit alpha 1): disease-causing germline mutation(s), PMID:20301590
- CNGB1 (cyclic nucleotide gated channel subunit beta 1): disease-causing germline mutation(s), PMID:20301590
- COQ8B (coenzyme Q8B): disease-causing germline mutation(s), PMID:39226897
- CRB1 (crumbs cell polarity complex component 1): disease-causing germline mutation(s), PMID:20301590
- CRX (cone-rod homeobox): disease-causing germline mutation(s), PMID:20301590
- DHDDS (dehydrodolichyl diphosphate synthase subunit): disease-causing germline mutation(s), PMID:20301590
- DHX38 (DEAH-box helicase 38): disease-causing germline mutation(s), PMID:30208423
- EYS (EGF-like photoreceptor maintenance factor): disease-causing germline mutation(s), PMID:20301590
- FAM161A (FAM161 centrosomal protein A): disease-causing germline mutation(s), PMID:20301590
- FSCN2 (fascin actin-bundling protein 2, retinal): disease-causing germline mutation(s), PMID:20301590
- FSD1L (fibronectin type III and SPRY domain containing 1 like): disease-causing germline mutation(s), PMID:41720099
- GUCA1B (guanylate cyclase activator 1B): disease-causing germline mutation(s), PMID:20301590
- HGSNAT (heparan-alpha-glucosaminide N-acetyltransferase): disease-causing germline mutation(s), PMID:25859010
- HKDC1 (hexokinase domain containing 1): disease-causing germline mutation(s), PMID:30085091
- IDH3A (isocitrate dehydrogenase (NAD(+)) 3 catalytic subunit alpha): candidate gene tested, (not yet assessed) PMID:28412069
- IDH3B (isocitrate dehydrogenase (NAD(+)) 3 non-catalytic subunit beta): disease-causing germline mutation(s), PMID:20301590
- IFT140 (intraflagellar transport 140): disease-causing germline mutation(s), PMID:26216056
- IFT172 (intraflagellar transport 172): disease-causing germline mutation(s), PMID:25168386
- IFT43 (intraflagellar transport 43): disease-causing germline mutation(s), PMID:28973684
- IFT88 (intraflagellar transport 88): disease-causing germline mutation(s), PMID:29978320
- IMPDH1 (inosine monophosphate dehydrogenase 1): disease-causing germline mutation(s), PMID:20301590
- IMPG1 (interphotoreceptor matrix proteoglycan 1): disease-causing germline mutation(s), PMID:32817297
- IMPG2 (interphotoreceptor matrix proteoglycan 2): disease-causing germline mutation(s), PMID:20301590
- KIAA1549 (KIAA1549): disease-causing germline mutation(s), PMID:30120214
- KIZ (kizuna centrosomal protein): disease-causing germline mutation(s) (loss of function), PMID:24680887
- KLHL7 (kelch like family member 7): disease-causing germline mutation(s), PMID:20301590
- LRAT (lecithin retinol acyltransferase): disease-causing germline mutation(s), PMID:18055821 PMID:20301590
- MAK (male germ cell associated kinase): disease-causing germline mutation(s), PMID:20301590
- MERTK (MER proto-oncogene, tyrosine kinase): disease-causing germline mutation(s), PMID:20301590
- NEK2 (NIMA related kinase 2): disease-causing germline mutation(s) (loss of function), PMID:24043777
- NR2E3 (nuclear receptor subfamily 2 group E member 3): disease-causing germline mutation(s), PMID:20301590
- NRL (neural retina leucine zipper): disease-causing germline mutation(s), PMID:20301590
- OFD1 (OFD1 centriole and centriolar satellite protein): disease-causing germline mutation(s), PMID:22619378
- PCARE (photoreceptor cilium actin regulator): disease-causing germline mutation(s), PMID:20301590
- PDE6A (phosphodiesterase 6A): disease-causing germline mutation(s), PMID:20301590
- PDE6B (phosphodiesterase 6B): disease-causing germline mutation(s), PMID:20301590
- PDE6G (phosphodiesterase 6G): disease-causing germline mutation(s), PMID:20301590
- POMGNT1 (protein O-linked mannose N-acetylglucosaminyltransferase 1 (beta 1,2-)): disease-causing germline mutation(s), PMID:26908613
- PRCD (photoreceptor disc component): disease-causing germline mutation(s), PMID:20301590
- PROM1 (prominin 1): disease-causing germline mutation(s), PMID:20301590
- PRPF3 (pre-mRNA processing factor 3): disease-causing germline mutation(s), PMID:20301590
- PRPF31 (pre-mRNA processing factor 31): disease-causing germline mutation(s), PMID:20301590
- PRPF4 (pre-mRNA splicing tri-snRNP complex factor PRPF4): disease-causing germline mutation(s) (loss of function), PMID:24419317
- PRPF6 (pre-mRNA processing factor 6): disease-causing germline mutation(s), PMID:20301590
- PRPF8 (pre-mRNA processing factor 8): disease-causing germline mutation(s), PMID:20301590
- PRPH2 (peripherin 2): disease-causing germline mutation(s), PMID:20301590
- RBP3 (retinol binding protein 3): disease-causing germline mutation(s), PMID:20301590 PMID:19074801
- RDH12 (retinol dehydrogenase 12): disease-causing germline mutation(s), PMID:20301590
- REEP6 (receptor accessory protein 6): disease-causing germline mutation(s) (loss of function), PMID:27889058
- RGR (retinal G protein coupled receptor): disease-causing germline mutation(s), PMID:20301590
- RHO (rhodopsin): disease-causing germline mutation(s), PMID:20301590
- RLBP1 (retinaldehyde binding protein 1): disease-causing germline mutation(s), PMID:20301590
- RNU4-2 (RNA, U4 small nuclear 2): disease-causing germline mutation(s), PMID:41513982
- RNU6-1 (RNA, U6 small nuclear 1): disease-causing germline mutation(s), PMID:41513982
- RNU6-2 (RNA, U6 small nuclear 2): disease-causing germline mutation(s), PMID:41513982
- RNU6-8 (RNA, U6 small nuclear 8): disease-causing germline mutation(s), PMID:41513982
- RNU6-9 (RNA, U6 small nuclear 9): disease-causing germline mutation(s), PMID:41513982
- ROM1 (retinal outer segment membrane protein 1): disease-causing germline mutation(s), PMID:20301590
- RP1 (RP1 axonemal microtubule associated): disease-causing germline mutation(s), PMID:20301590
- RP1L1 (RP1 like 1): disease-causing germline mutation(s), PMID:31833436
- RP2 (RP2 activator of ARL3 GTPase): disease-causing germline mutation(s)
- RP9 (RP9 pre-mRNA splicing factor): disease-causing germline mutation(s), PMID:20301590
- RPE65 (retinoid isomerohydrolase RPE65): disease-causing germline mutation(s), PMID:20301590
- RPGR (retinitis pigmentosa GTPase regulator): disease-causing germline mutation(s)
- SAG (S-antigen visual arrestin): disease-causing germline mutation(s), PMID:20301590
- SAXO6 (stabilizer of axonemal microtubules 6): disease-causing germline mutation(s), PMID:41742423
- SCAPER (S-phase cyclin A associated protein in the ER): disease-causing germline mutation(s), PMID:28794130
- SEMA4A (semaphorin 4A): disease-causing germline mutation(s), PMID:20301590
- SLC7A14 (solute carrier family 7 member 14): disease-causing germline mutation(s), PMID:24670872
- SNRNP200 (small nuclear ribonucleoprotein U5 subunit 200): disease-causing germline mutation(s), PMID:20301590
- SPATA7 (spermatogenesis associated 7): disease-causing germline mutation(s), PMID:19268277 PMID:20301590
- TMEM216 (transmembrane protein 216): disease-causing germline mutation(s) (loss of function), PMID:39191256
- TOPORS (TOP1 binding arginine/serine rich protein, E3 ubiquitin ligase): disease-causing germline mutation(s), PMID:20301590
- TTC8 (tetratricopeptide repeat domain 8): disease-causing germline mutation(s), PMID:20301590
- TUB (TUB bipartite transcription factor): disease-causing germline mutation(s) (loss of function), PMID:24375934
- TULP1 (TUB like protein 1): disease-causing germline mutation(s), PMID:20301590
- USH2A (usherin): disease-causing germline mutation(s), PMID:20301590
- ZNF408 (zinc finger protein 408): disease-causing germline mutation(s) (loss of function), PMID:25882705
- ZNF513 (zinc finger protein 513): disease-causing germline mutation(s), PMID:20301590

Identifier: ORPHA:791
Parent terms: is a Rare syndromic intellectual disability without multiple congenital anomalies/dysmorphic syndrome; is a Rare genetic isolated progressive generalized retinal disorder; is a Retinal ciliopathy due to mutation in the retinitis pigmentosa-1 gene; is a Retinal ciliopathy due to mutation in the RPGR gene; is a Rare isolated progressive generalized retinal disorder
